Organism: Mus musculus
Source: miEAA, miRTarBase mature

microRNAs (1):
- mmu-miR-155-5p

microRNA set: Cebpb
